hormone activity
Canis lupus familiaris, Gene Ontology annotations

The action characteristic of a hormone, any substance formed in very small amounts in one specialized organ or group of cells and carried (sometimes in the bloodstream) to another organ or group of cells in the same organism, upon which it has a specific regulatory action. The term was originally applied to agents with a stimulatory physiological action in vertebrate animals (as opposed to a chalone, which has a depressant action). Usage is now extended to regulatory compounds in lower animals and plants, and to synthetic substances having comparable effects; all bind receptors and trigger some biological process.

Identifier: GO:0005179
Parent terms: is a receptor ligand activity
Child terms with annotated genes: gonadotropin hormone-releasing hormone activity (1); neuropeptide hormone activity (22); thyrotropin-releasing hormone activity (1); pituitary adenylate cyclase activating polypeptide activity (1); growth hormone-releasing hormone activity (2); follicle-stimulating hormone activity (2); corticotropin-releasing hormone activity (2); melanin-concentrating hormone activity (1); digestive hormone activity (1)
Aspect: molecular function
Evidence codes: IBA biological aspect of ancestor; IDA direct assay; IEA electronic annotation; ISS sequence or structural similarity

Genes annotated directly (6):
- BGLAP (bone gamma-carboxyglutamate protein): enables, ISS
- GHRL (ghrelin and obestatin prepropeptide): enables, IEA; ISS
- IAPP (islet amyloid polypeptide): enables, IEA; ISS
- PTH (parathyroid hormone): enables, IEA; ISS; IBA
- PTHLH (parathyroid hormone like hormone): enables, IEA; ISS; IBA
- VIP (vasoactive intestinal peptide): enables, IDA PMID:9603988; IEA

Genes annotated directly: enables, IEA (49):
A0A8I3MFT6, ADCYAP1, AGT, APLN, BMP10, C1QTNF12, CALCA, CALCB, CCK, CGA, CRH, CRSP-2, CRSP-3, CRSP-4, GAL, GALP, GDF15, GHRH, GIP, GNRH1, GPHA2, IGF2, INHBA, INHBC, INHBE,
INSL3, INSL6, KNG1, LOC119868797, LOC119870945, MLN, NPY, OSTN, PPY, PRL, PRLH, PYY, RETN, RLN2, RLN3, SCT, SST, STC1, STC2, THPO, TTR, UCN, UCN3, VGF

Genes annotated directly: enables, IEA; IBA (19):
GAST, GH1, NPPB, EDN3, GPHB5, FSHB, LHB, EPO, INS, IGF1, LEP, NPPC, TSHB, RETNLB, GCG, POMC, A0A8I3MUN0, ADM, NPPA

Genes annotated directly: enables, IBA; IEA (9):
ADM2, ANGPTL8, EDN1, EDN2, ERFE, FBN1, HAMP, LOC609026, METRNL

Genes annotated directly: enables, IBA (4):
- ADM5 (adrenomedullin 5 (putative))
- A0A8I3NIC9
- FBN2 (fibrillin 2)
- FBN3 (fibrillin 3)

Further genes annotated to more specific terms (12):
HCRT QRFP AGRP CARTPT OXT NMB ASIP AVP GRP NTS TRH PMCH
